Organism: Homo sapiens
Source: Enrichr library PFOCR Pathways 2023
Set type: genes read from a pathway figure of a published paper
Resource: https://pfocr.wikipathways.org/

Genes (9):
- VAV2 (vav guanine nucleotide exchange factor 2)
- RAP1GAP (RAP1 GTPase activating protein)
- GDNF (glial cell derived neurotrophic factor)
- CDC42 (cell division cycle 42)
- GFRA1 (GDNF family receptor alpha 1)
- TIAM1 (TIAM Rac1 associated GEF 1)
- RET (ret proto-oncogene)
- RAC1 (Rac family small GTPase 1)
- DOK4 (docking protein 4)

Gene list: PMC3193436 F1
Study: PMC3193436
